Organism: Homo sapiens
Source: Harmonizome dataset GO Biological Process Annotations 2025
Set type: biological process
Association: gene-biological process associations from curated gene annotations
Measurement: association by literature curation

Genes (9):
LRRC4, NLGN1, NLGN2, NRXN1, NRXN2, PTEN, RELN, SHANK3, TMEM108

Gene set: postsynaptic density organization
A process that results in the assembly, arrangement of constituent parts, or disassembly of a postsynaptic density, a region that lies adjacent to the cytoplasmic face of the postsynaptic membrane at excitatory synapse. (Gene Ontology, GO_0097106)
Link: http://amigo.geneontology.org/amigo/term/GO:0097106
